# DU-4475

Organism: Homo sapiens
Source: Harmonizome dataset COSMIC Cell Line Gene Mutation Profiles
Set type: cell line
Association: gene-cell line associations by mutation of gene in cell line
Measurement: gene mutation by data aggregation

disease: ductal carcinoma (Cell Line Ontology, CLO_0002842)

Genes (367):
SETDB1, CNTNAP3, ABCG8, NCOA2, FAM53C, ATXN7, PKHD1, UMODL1, CSMD1, TNR, APC2, MYO1D, ADCYAP1R1, PROKR2, ACOT2, DPP7, GAB3, MLLT10, ATAD2, DOCK7, ZBED2, RECQL5, PEX2, L3MBTL4, NAV2,
COLEC12, PEX10, OR4D5, DUSP22, DLGAP1, NETO1, SPTA1, PPL, PHF3, LGALS4, GAMT, P2RX2, NRG1, LAMP1, LETM1, NANS, NCBP1, PKHD1L1, IKBKE, ELMO2, UNK, DNAH11, SLC25A37, RTL8B, TRIML2,
NCOA4, ADGRG4, CPT2, VN2R1P, CMTR1, NUB1, COL22A1, PCDHGA8, TNS3, KCNH1, RNF213, RBM39, ITGA4, PLXNC1, ALDH1L2, PRRC2A, SEMA4C, MAU2, RNF133, MYO16, DYRK1B, OR13C9, KIF21B, ABCA12, PARD3,
LRRC14B, UNC13C, PLEKHF1, NT5C, PCDH15, SLC25A22, ADH7, DHRS7, SETD1B, PCDHGA12, RHPN2, ADGRL4, ZNF576, UNC5B, MIS18A, BRAF, KIRREL3, TLL1, ARHGEF38, PCDH10, SDK1, MMGT1, FRMD5, SATL1, RBM14,
PLEKHM3, CHRNA10, NXT2, STAG2, POLRMT, CDK15, NFYB, GTF3C1, RC3H1, ITPR1, ATP13A3, EPHA5, LARP1, ALAS2, PCDHA4, OR6C3, KRT31, CASP5, PCDHA12, SKAP1, KCTD1, COL6A2, WDR19, MATN4, ZKSCAN5,
PSMC2, UNC45A, BPIFB2, NNMT, MUC16, FLJ34521, PACSIN2, ADAMTSL2, VPS13A, ATP12A, ADAMTS1, STAB2, DPRX, ZNF180, NUP188, IGHV1OR21-1, MSL3, SETD5, MUC4, BZW1, LAIR2, ZNF236, PAK6, SNCA, WDR3,
ZNF496, LAMA1, KRTAP10-7, MSH2, FBXL14, TGIF2LX, PCLO, ENPP2, CMYA5, A2M, DSP, ATP9B, MUC5AC, TUBGCP6, PLXNA2, FBN3, UBR3, NOTCH1, TTN, RELN, WNT5B, SNRNP200, HADH, PI4KB, KRTAP6-2,
VCAM1, PIK3R1, METTL21C, CYLC1, ADAM20, RNF17, SAMD9L, PRDM13, PRPF39, STK40, VPS13D, DMGDH, TMEM39B, TMCC1, DOCK3, ETFA, RBP3, PLXNA3, GPR107, EML5, TYRO3, CACNA2D3, ABCC5, FAAH2, ADPRS,
TMEM131L, FAT3, ARHGAP12, PTAFR, PAK3, RAD17, PHRF1, ZNF93, USP35, PLCB2, GIMAP8, COPS6, GIMAP6, PAFAH1B1, SUPT3H, DUSP21, AMDHD1, ABCB9, PKDREJ, INO80, KMT2C, SH3GL2, ZNF549, IRAG2, TMEM209,
EPHA8, ADAM11, POU3F4, KCTD5, FMN1, AP3M1, RB1CC1, AR, AHNAK2, SEC24D, RPS27, PLPP3, NR5A2, AIRE, KAT14, C3, PML, TEX15, MUL1, SUSD1, NXF3, VSIG10, KANK4, COL4A1, WFDC3,
UNC79, NEK10, MAPKBP1, PI3, LAMA5, NEB, NCAM1, MSR1, TBCD, TRPS1, OR9K2, GRM8, HAS1, TACR3, TFDP3, MYCBP2, RINT1, ADAM18, NIBAN2, SLC39A3, NADSYN1, ARHGEF26, TBC1D10C, KRTAP4-6, FBN2,
COL10A1, RYR3, BLTP3B, CAD, ITGAV, DNAH5, CCDC141, CADPS, TRPC3, HMSD, TRIML1, NTSR2, OR2T8, PCDHB8, SLC2A5, PLD2, SND1, MPHOSPH10, VSIG4, SALL2, SLC36A2, PCDHA13, KIAA0513, FAM114A2, WAS,
BRWD1, PCDHB10, ZFHX3, ANO1, JAKMIP3, TTC27, CBFA2T3, GPR119, HLA-C, COL5A1, RBP1, SSR2, MCU, PCM1, XRCC2, TJP2, EYA2, KIAA1671, DNAH2, KIF16B, CCDC51, EPB41L4B, NBPF10, ZC3H7B, FAM47C,
WFIKKN2, KERA, TSPAN13, ANKRD62, DOCK4, ZNF423, HNRNPH3, PCDHB7, C1S, MUC12, XKR4, DTWD1, TRAP1, AKAP6, NLRP5, CDH23, CCN4, IGFLR1, DBT, TKTL1, MORN4, PCNX3, TRPC5, SLC47A1, OTOG,
MUC17, OR1S2, PCDHA2, OGDHL, PRKCD, PCDHGA5, SLC13A3, NID2, NBPF9, RPN1, DCAF12L1, SLC22A13, DNAH7, UBE3A, MUC5B, SEZ6, APC
